rRNA binding
Escherichia coli K-12, Gene Ontology annotations

Binding to a ribosomal RNA.

Identifier: GO:0019843
Parent terms: is a RNA binding
Child terms with annotated genes: 5S rRNA binding (3); rRNA primary transcript binding (1); large ribosomal subunit rRNA binding (10); small ribosomal subunit rRNA binding (7)
Aspect: molecular function
Evidence codes: IBA biological aspect of ancestor; IDA direct assay; IEA electronic annotation; NAS non-traceable author statement

Genes annotated directly (13):
- rsgA (ribosome small subunit-dependent GTPase A): enables, IDA PMID:21788480; IBA
- dbpA (ATP-dependent RNA helicase DbpA): enables, IDA PMID:11888286
- hflX (ribosome rescue factor HflX): enables, IDA PMID:19109926
- rpsD (30S ribosomal subunit protein S4): enables, IDA PMID:4912319; IEA; IBA
- rplK (50S ribosomal subunit protein L11): enables, IDA PMID:6271782
- era (30S ribosomal subunit maturation GTPase Era): enables, IBA
- trmA (tRNA m(5)U54 methyltransferase): enables, IDA PMID:8419334; IBA
- rpsG (30S ribosomal subunit protein S7): enables, IDA PMID:6338481; IBA; IEA
- rpsH (30S ribosomal subunit protein S8): enables, IDA PMID:4912319; IEA
- rplP (50S ribosomal subunit protein L16): enables, IDA PMID:4944932; IEA; IBA
- rpsL (30S ribosomal subunit protein S12): enables, IDA PMID:2459389; IEA
- rpsO (30S ribosomal subunit protein S15): enables, IDA PMID:4912319; IEA
- rpsQ (30S ribosomal subunit protein S17): enables, IDA PMID:4598121; IEA

Genes annotated directly: enables, IEA (33):
- ettA (energy-dependent translational throttle protein EttA)
- infA (translation initiation factor IF-1)
- rlmN (23S rRNA m(2)A2503 methyltransferase/tRNA m(2)A37 methyltransferase)
- rplA (50S ribosomal subunit protein L1)
- rplB (50S ribosomal subunit protein L2)
- rplC (50S ribosomal subunit protein L3)
- rplD (50S ribosomal subunit protein L4)
- rplE (50S ribosomal subunit protein L5)
- rplF (50S ribosomal subunit protein L6)
- rplI (50S ribosomal subunit protein L9)
- rplN (50S ribosomal subunit protein L14)
- rplO (50S ribosomal subunit protein L15)
- rplR (50S ribosomal subunit protein L18)
- rplT (50S ribosomal subunit protein L20)
- rplU (50S ribosomal subunit protein L21)
- rplV (50S ribosomal subunit protein L22)
- rplW (50S ribosomal subunit protein L23)
- rplX (50S ribosomal subunit protein L24)
- rpmB (50S ribosomal subunit protein L28)
- rpmG (50S ribosomal subunit protein L33)
- rpmJ (50S ribosomal subunit protein L36)
- rpsC (30S ribosomal subunit protein S3)
- rpsE (30S ribosomal subunit protein S5)
- rpsF (30S ribosomal subunit protein S6)
- rpsK (30S ribosomal subunit protein S11)
- rpsM (30S ribosomal subunit protein S13)
- rpsN (30S ribosomal subunit protein S14)
- rpsR (30S ribosomal subunit protein S18)
- rpsS (30S ribosomal subunit protein S19)
- rpsT (30S ribosomal subunit protein S20)
- smrB (ribosome rescue factor SmrB)
- yjgA (putative ribosome biogenesis factor YjgA)
- ykgO (50S ribosomal subunit protein L36B)

Complexes and other annotated entities (1):
- Transcription elongation complex: enables, NAS PMID:26132790

Further genes annotated to more specific terms (5):
- rplS (50S ribosomal subunit protein L19)
- rplJ (50S ribosomal subunit protein L10)
- suhB (Nus factor SuhB)
- rplM (50S ribosomal subunit protein L13)
- rplY (50S ribosomal subunit protein L25)
